Organism: Xenopus tropicalis
Source: Xenbase phenotype annotations

Genes whose perturbation gives this phenotype (1):
- ctnnd1 (catenin delta 1): CRISPR PMID:32196547

Phenotype: abnormal myofibril morphology
Any unspecified morphological anomaly of the myofibril, such as, for example, abnormal shape or colour.
Identifier: XPO:0141284
Synonyms: abnormal morphology of myofibril
